Curated Gene Ontology annotations of one organism
Evidence codes: ISS sequence or structural similarity

extracellular region (cellular component, GO:0005576)
- A7X4L4 (Waprin-Lio1): located in, ISS

venom-mediated disruption of cell wall in another organism (biological process, GO:0044278)
- A7X4L4: involved in, ISS

Organism: Erythrolamprus poecilogyrus
